Relations of Homo sapiens KLHL10 in MSigDB transcription factor motif sets, through Pathway Commons

KLHL10 has its expression controlled by AR; EGR1; HAND1; NRF1; TCF12; ZIC3.